# MP:0001119 abnormal female reproductive system morphology

Organism: Mus musculus
Source: Enrichr library MGI Mammalian Phenotype 2017
Set type: genes associated with a phenotype

Genes (36):
Acsl4 Ar Arid5b Atm Camk4 Cdk2 Cdk4 Cdkn1c Cenpb Fancl Gata5 Gnrh1 Gnrhr Kiss1 Kiss1r Kit Lats1 Lepr Lfng Lhb Lhcgr Lhx1 Lhx9 Ncoa1 Npc1
Pgr Prokr2 Rad51c Rec8 Rxfp1 Safb Sox3 Spo11 Sycp1 Tbx3 Vdr
